alpha-1,6-mannosyltransferase activity
Sus scrofa, Gene Ontology annotations

Catalysis of the transfer of a mannose residue to an oligosaccharide, forming an alpha-(1->6) linkage.

Identifier: GO:0000009
Synonyms: 1,6-alpha-mannosyltransferase activity
Parent terms: is a mannosyltransferase activity
Child terms with annotated genes: dol-P-Man:Man(7)GlcNAc(2)-PP-Dol alpha-1,6-mannosyltransferase activity (1); GDP-Man:Man(2)GlcNAc(2)-PP-Dol alpha-1,6-mannosyltransferase activity (1); dol-P-Man:Man(1)GlcN-acyl-PI alpha-1,6-mannosyltransferase activity (1)
Aspect: molecular function
Evidence codes: IBA biological aspect of ancestor; IEA electronic annotation

Genes annotated directly (2):
- ALG12 (ALG12 alpha-1,6-mannosyltransferase): enables, IBA
- PIGV (phosphatidylinositol glycan anchor biosynthesis class V): enables, IEA

Further genes annotated to more specific terms (1):
- ALG2 (ALG2 alpha-1,3/1,6-mannosyltransferase)
